Organism: Homo sapiens
Source: Rat Genome Database disease ontology annotations
Evidence codes: IEP expression pattern

Genes annotated directly (2):
- IL1B (interleukin 1 beta): IEP PMID:9015038
- TNF (tumor necrosis factor): IEP PMID:9015038

Disease: Vulvar Vestibulitis
Inflammation of the vulvar vestibular region at the entrance of the VAGINA, generally involving surface mucosa and submucosal vestibular glands. It is characterized by ERYTHEMA and chronic recurrent pain in this area.
Identifier: DOID:9006388
Synonyms: Vulvar Dysesthesia Localized in the Vestibule; Vulvar Vestibulitis Syndrome
Parent terms: is a vulvitis
